Histone core
Homo sapiens, Harmonizome dataset InterPro Predicted Protein Domain Annotations

Link: https://www.ebi.ac.uk/interpro/entry/IPR007125
Set type: protein domain
Association: protein-protein domain associations by sequence similarity to domain signatures
Measurement: association by computational motif search

Genes (45):
CENPA H2AB1 H2AB2 H2AC1 H2AC12 H2AC13 H2AC14 H2AC19 H2AC20 H2AC21 H2AC25 H2AC6 H2AC7 H2AC8 H2AJ H2AX H2AZ1 H2AZ2 H2BC1 H2BC11 H2BC12 H2BC13 H2BC14 H2BC15 H2BC17
H2BC18 H2BC21 H2BC26 H2BC3 H2BC5 H2BC9 H2BW1 H2BW2 H3-3A H3-4 H3-5 H3C1 H3C14 H4C16 H4C7 LOC102724334 MACROH2A1 MACROH2A2 SOS1 SOS2
